Organism: Homo sapiens
Source: miEAA, miRTarBase mature

microRNAs (18):
- hsa-miR-183-5p
- hsa-miR-1305
- hsa-miR-122b-3p
- hsa-miR-191-5p
- hsa-miR-509-3-5p
- hsa-miR-505-3p
- hsa-miR-1271-5p
- hsa-miR-22-3p
- hsa-miR-509-5p
- hsa-miR-96-5p
- hsa-miR-4328
- hsa-miR-182-5p
- hsa-miR-4717-5p
- hsa-miR-421
- hsa-miR-21-3p
- hsa-miR-4418
- hsa-miR-7159-5p
- hsa-miR-17-3p

microRNA set: RGS2
